Set: Gene expression analyses of Basal Like breast cancer in White females
Species: Homo sapiens
Database: Enrichr library Enrichr Users Contributed Lists 2020
Set type: gene lists contributed by users
Resource: https://maayanlab.cloud/Enrichr

Genes (947):
ABCA6, ABCA8, ABCA9, ABCB1, ABHD14B, ABLIM3, ABRACL, ABTB1, ACACB, ACADS, ACAN, ACBD4, ACOT7, ACRV1, ACTL6A, ACTR3, ADAM19, ADAM33, ADAM8, ADAMTS15, ADAMTS5, ADCY4, ADCY5, ADM2, ADRA2A,
ADRB2, AHNAK, AIM2, ALAD, ALDH18A1, ALG3, ALG6, ALYREF, AMMECR1, ANGPT4, ANKRD29, ANLN, ANP32E, AOC3, AP1S1, APBA2, APBB2, APH1B, APOBEC3B, APOBEC3D, APOBEC3F, APOBEC3G, APOBEC3H, APOO, APPL2,
ARB2A, ARF1, ARHGAP11A, ARHGAP20, ARHGEF15, ARHGEF39, ARL9, ARRB1, ARTN, ASF1B, ASNS, ASPA, ASPM, ATAD2, ATAD3A, ATAD3B, ATAD3C, ATAD5, ATG9B, ATOH8, ATP1A2, ATP6V1C2, AUNIP, AURKA, AURKB,
AVPR2, B3GNT4, B4GALT3, BAIAP2L1, BAK1, BARD1, BAX, BCL2, BCL2L12, BEND3, BIRC5, BLM, BOP1, BORA, BPI, BRCA2, BRIP1, BTNL9, BUB1, BUB1B, BYSL, C2CD4D, CA9, CAB39L, CACYBP,
CADPS, CALCOCO1, CALR, CALU, CAMK2N2, CAPN11, CATSPERQ, CAV1, CAVIN1, CAVIN2, CBFB, CBX2, CBX7, CCDC138, CCDC150, CCDC167, CCDC170, CCDC18, CCDC77, CCKBR, CCL11, CCL13, CCL20, CCL8, CCM2L,
CCNA2, CCNB1, CCNB2, CCNDBP1, CCNE1, CCNE2, CCNF, CCNJ, CCR8, CCT3, CCT5, CD300LG, CD34, CD36, CD80, CDC123, CDC20, CDC25A, CDC25B, CDC25C, CDC45, CDC6, CDC7, CDCA2, CDCA3,
CDCA4, CDCA5, CDCA7, CDCA8, CDK1, CDK5, CDKN2A, CDKN3, CDT1, CELF4, CEMIP, CENPA, CENPE, CENPF, CENPH, CENPI, CENPK, CENPL, CENPM, CENPN, CENPO, CENPU, CENPW, CEP126, CEP55,
CEP68, CES2, CFAP47, CFD, CFL1, CGAS, CHAC1, CHAF1A, CHAF1B, CHEK1, CHEK2, CHML, CHORDC1, CHRNA5, CHST11, CHST5, CHST6, CILP2, CIP2A, CIRBP, CIT, CKAP2, CKAP2L, CKAP5, CKS1B,
CKS2, CLCN2, CLDN5, CLDN9, CLEC3B, CLEC5A, CLEC7A, CLSPN, CLSTN2, CMC2, CNIH2, CNN1, CNOT9, COA6, COL10A1, COL11A1, COL11A2, COL22A1, COL9A3, COLGALT1, COPA, CPA4, CPSF3, CREBRF, CRIM1,
CRY2, CRYBG2, CSE1L, CSMD2, CSRNP1, CTDSP1, CTPS1, CTXN1, CXCL10, CXCL11, CXCL12, CXCL9, CYB5D2, CYBRD1, DACH1, DARS2, DBF4, DCAF13, DCUN1D5, DDIAS, DDX39A, DEPDC1, DEPDC1B, DEPDC7, DESI2,
DEUP1, DIAPH3, DIXDC1, DKC1, DLGAP5, DLX5, DMXL1, DNA2, DNAH14, DNAJB11, DNAJC2, DNAJC9, DNMBP, DNMT3B, DONSON, DRAXIN, DRC9, DSCC1, DSN1, DTL, DTYMK, DUSP1, E2F1, E2F2, E2F3,
E2F5, E2F7, ECE2, ECM2, ECT2, EFCC1, EGR1, EGR3, EHD2, ELAVL2, ELOVL5, EME1, EN1, ENTPD7, EPAS1, EPYC, ERCC6L, ERMN, ESCO2, ESM1, ESPL1, ESR1, EXO1, EXO5, EXOSC4,
EZH1, EZH2, F10, F12, FAAP24, FAM110D, FAM13A, FANCA, FANCB, FANCD2, FANCG, FANCI, FAXDC2, FBN2, FBXL17, FBXL5, FBXL6, FBXO43, FBXO45, FBXO5, FEN1, FGF1, FHL1, FKBPL, FLAD1,
FLVCR1, FN1, FOS, FOSB, FOXD1, FOXL1, FOXM1, FOXO1, FOXP3, FRY, FSD1, FYCO1, FZD4, GABBR2, GABRQ, GAL, GART, GAS2L3, GBP5, GEN1, GGH, GHR, GINS1, GINS2, GINS4,
GJB2, GLMN, GMDS, GMPS, GNG4, GORAB, GPAM, GPC2, GPD1L, GPHRA, GPHRB, GPIHBP1, GPR156, GPR19, GPR84, GPRIN1, GPSM2, GRIN2D, GSDMC, GSN, GTPBP4, GTSE1, HAGHL, HAPLN1, HASPIN,
HAUS8, HDAC2, HDGF, HELLS, HENMT1, HES6, HGH1, HJURP, HLA-DOB, HLF, HMGA1, HMGA2, HMGB2, HMGB3, HMMR, HOMER3, HORMAD1, HPDL, HPRT1, HSD17B6, HSPA14, HSPB6, HSPB7, HSPE1, IBSP,
ICOS, IGF2BP3, IGFBP6, IL11RA, IL21R, IL4I1, IL6ST, ILF2, INCENP, INHBA, INMT, INTS13, INTS7, INTS8, IQCN, IQGAP3, ISG20L2, ITIH5, ITM2A, ITPR1, JAKMIP1, JAM2, JPT1, KCND3, KCNG1,
KCNIP2, KCNJ10, KCNJ6, KCNK5, KCTD5, KHDC1, KHDC1L, KIAA0232, KIF11, KIF14, KIF15, KIF18A, KIF18B, KIF1A, KIF20A, KIF20B, KIF22, KIF23, KIF24, KIF26B, KIF2C, KIF4A, KIF4B, KIFC1, KL,
KLF2, KLF4, KLF9, KLHDC1, KNL1, KNSTRN, KNTC1, KPNA2, KREMEN2, LAGE3, LAMB2, LAMP3, LAPTM4B, LCLAT1, LCTL, LDB2, LEPR, LHFPL6, LHX2, LIFR, LIMA1, LIMD2, LIMK1, LIMS2, LIN9,
LIPE, LMNB1, LMNB2, LMOD1, LPCAT1, LPO, LRFN1, LRIG1, LRP8, LRRC59, LRRCC1, LRRN4CL, LSM2, LSM4, LYPD1, MAD2L1, MAD2L2, MAGOH, MAGOHB, MANF, MAOA, MAPT, MAST1, MAST4, MASTL,
MATN2, MCM10, MCM2, MCM3, MCM4, MCM5, MCM6, MCM7, MCM8, MCOLN2, ME2, MELK, MEX3A, MFAP2, MFAP4, MGLL, MIR155HG, MIS18A, MKI67, MLLT11, MMP1, MMP11, MMP12, MMP13, MMRN2,
MMS22L, MND1, MORN3, MRGBP, MRGPRF, MRPL13, MRPL14, MRPL15, MRPL3, MRPL47, MRPL9, MRPS12, MSANTD3, MSH2, MSL3, MSL3B, MSRB3, MTBP, MTERF3, MTFR1, MTFR2, MTHFD1L, MTHFD2, MXD3, MYBL1,
MYBL2, MYH11, MYO10, NBR1, NCAPD2, NCAPG, NCAPG2, NCAPH, NDC80, NEIL3, NEK10, NEK2, NEK9, NFE2L3, NFKBIE, NIPAL4, NME1, NMU, NOL10, NOP2, NOSTRIN, NOVA1, NPFFR1, NPR1, NPW,
NR3C1, NR3C2, NSD2, NUDCD1, NUDT1, NUDT5, NUF2, NUP93, NUSAP1, NUTF2, NVL, OIP5, ONECUT2, OR2B6, ORC1, ORC6, OTX1, OXTR, PACSIN1, PAFAH1B3, PAMR1, PANX2, PAQR4, PARP1, PARPBP,
PBK, PCDHB10, PCDHB9, PCDHGB7, PCLAF, PCNA, PDCD5, PDE2A, PDGFD, PDIA4, PDK4, PDSS1, PEAR1, PER1, PFDN2, PFDN6, PFKFB1, PFN1, PFN2, PGBD5, PGM5, PGR, PHYHIP, PIF1, PIMREG,
PJA2, PKD2, PKMYT1, PLAUR, PLK1, PLK4, PLOD1, PLPP3, PLPP4, PLSCR4, PNO1, PNP, PNPLA2, POC1A, POGK, POLA2, POLE2, POLQ, POLR2H, POLR3G, POP1, POP7, POU5F1, POU5F1B, PPAT,
PPM1G, PPP1R12B, PPP1R14B, PRC1, PRCC, PRDX4, PRELID3A, PRIM2, PRR11, PRR19, PRR7, PRSS27, PSAT1, PSMB2, PSMB4, PSMC4, PSMD14, PSME4, PSMG1, PSMG3, PSPH, PSRC1, PTDSS1, PTGER3, PTPRB,
PTTG1, PTTG2, PTTG3P, PUS7, PUSL1, PVR, PYCR1, PYCR3, RAB30, RABEP1, RABIF, RACGAP1, RAD21, RAD51, RAD51AP1, RAD54B, RAD54L, RAET1E, RAET1G, RAET1L, RAI2, RANBP1, RANBP17, RAPGEF3, RBL1,
RBM34, RBMS3, RCC1, RCC2, RCOR2, RDM1, RECQL4, REEP4, RELL2, RELT, RFC2, RFC3, RFC4, RFWD3, RHBDF2, RHBDL2, RHEBL1, RHNO1, RHOB, RIPK2, RIPPLY3, RMI1, RMI2, RNASEH2A, RNF8,
RNFT2, RPH3AL, RPL39L, RPN1, RPUSD1, RRM2, RRP1, RRP36, RTKN2, RTN4R, RUMY1, RUMY2, RUMY3, RUMY4, RUVBL1, S100A11, S1PR1, SACK1D, SALL4, SAP30, SAPCD2, SASH1, SASS6, SAYSD1, SCLT1,
SCML2, SCN2B, SCN3B, SCN4B, SCN7A, SCNM1, SCRN2, SCUBE2, SCUBE3, SEC61G, SEMA3G, SEMA7A, SERINC1, SF3B4, SFT2D2, SGO1, SGO2, SH2D2A, SH3BP1, SH3D19, SHCBP1, SHE, SHMT2, SIDT2, SIM2,
SIX3, SKA1, SKA3, SKP2, SLC12A8, SLC16A3, SLC25A19, SLC27A1, SLC35A2, SLC35F2, SLC36A4, SLC38A5, SLC39A4, SLC50A1, SLC52A1, SLC52A2, SLC7A11, SLC7A5, SLIT3, SMC1B, SMC4, SMC6, SMG5, SMS, SNRPA1,
SNRPC, SNRPD1, SNRPG, SNRPGP15, SOCS2, SOX11, SPAG5, SPARCL1, SPATA33, SPC24, SPC25, SPDL1, SPINDOC, SQLE, SRPK1, SRSF12, SSX2IP, STAT5B, STIL, STIP1, STMN1, STRA8, STX6, SUV39H2, SVEP1,
SYNGR3, SYNPO2, TACC3, TAF11, TAF2, TAP1, TAT, TBC1D31, TBC1D7, TBC1D9, TCAM1P, TCF19, TDO2, TDRKH, TEDC2, TEX30, TFB2M, TFDP1, TFDP3, TFG, TFR2, TGFBR2, TGFBR3, THRA, THRB,
TICRR, TIGIT, TIMCC, TIMELESS, TIMM17A, TIMM8A, TIPIN, TIPRL, TK1, TK2, TLCD1, TLX1, TLX3, TMEM151A, TMEM158, TMEM178A, TMEM245, TMEM255A, TMEM45A, TMEM79, TMPO, TMSB10, TMSB15A, TNFRSF9, TNIP3,
TNS1, TNS2, TNXA, TNXB, TOMM40, TONSL, TOP2A, TOR3A, TP53BP2, TPCN1, TPI1, TPM3, TPO, TPPP, TPX2, TRAIP, TREX2, TRIM11, TRIM59, TRIM65, TRIP13, TROAP, TRPM8, TSACC, TSEN15,
TSPAN33, TTC13, TTC36, TTK, TUBA1C, TUBB, TUBB3, TXNIP, TYMS, UBASH3B, UBE2C, UBE2S, UBE2T, UBQLN4, UCHL5, UHRF1, ULBP1, ULBP2, ULBP3, UMODL1, UNC13D, UTRN, VAMP2, VANGL1, VEGFD,
VGF, VIPR1, VPS72, VRK1, WDHD1, WDR4, WDR76, WFDC21P, WFS1, XPO5, XRCC2, YIF1B, ZBTB16, ZBTB4, ZCCHC24, ZIC1, ZIC4, ZNF367, ZNF670, ZNF880, ZWILCH, ZWINT
